ciliary transition zone
Homo sapiens, Harmonizome dataset COMPARTMENTS Curated Protein Localization Evidence Scores

A region of the cilium between the basal body and proximal segment that is characterized by Y-shaped assemblages that connect axonemal microtubules to the ciliary membrane. The ciliary transition zone appears to function as a gate that controls ciliary membrane composition. (Gene Ontology, GO_0035869)

Set type: cellular component
Association: protein-cellular component associations by integrating evidence from manual literature curation
Measurement: association by literature curation

Genes (21):
UNC119B, CCSAP, MACIR, TMEM237, CEP290, CC2D2A, TMEM216, MKS1, TMEM231, TMEM17, TTBK2, TCTN1, TCTN2, TMEM67, B9D1, B9D2, AHI1, NPHP1, CETN3, SEPTIN2, KCTD10
